Organism: Homo sapiens
Source: miEAA, TransmiR Transcription factors precursor

microRNAs (1):
hsa-mir-4485

microRNA set: HOXC13
